Gene set: MYLK2
Species: Homo sapiens
Database: Harmonizome dataset Pathway Commons Protein-Protein Interactions
Description: myosin light chain kinase 2. This gene encodes a myosin light chain kinase, a calcium/calmodulin dependent enzyme, that is exclusively expressed in adult skeletal muscle. [provided by RefSeq, Jul 2008] (NCBI Entrez Gene Database, 85366)
Link: http://www.ncbi.nlm.nih.gov/gene/85366
Set type: interacting protein
Association: protein-protein associations from low-throughput or high-throughput protein-protein interaction data
Measurement: association by data aggregation

Genes (486):
ABCC5, ACAD11, ACSM2B, ACTA1, ACTA2, ACTB, ACTBL2, ACTC1, ACTG1, ACTN1, ACTN2, ACTN3, ACTR3, ADRB2, AFG3L2, AHSA1, AKAP8, AKAP9, ANAPC5, ANKFY1, ANKRD18A, AP2A1, APOD, ARG1, ARPC2,
ASB2, ATAD3C, ATG2A, ATP5F1A, ATP5F1B, BAG2, BAIAP2L1, BANK1, BAZ1A, BCLAF1, BICD1, BRD8, BTK, BUD13, CACNA1S, CACYBP, CAD, CALD1, CALM1, CAPNS1, CBL, CBX3, CBX5, CCAR1, CCDC106,
CCDC117, CDC16, CDC37, CDC5L, CDK11A, CEP250, CEP97, CGN, CHM, CHORDC1, CHUK, CLASP2, CLCF1, CLTCL1, CNN1, CNOT6, CNTRL, COIL, COPB2, COPG2, CPS1, CPSF6, CPT1A, CSE1L, CSNK1A1,
CTNNB1, CTTN, CWC15, CWC27, DAP3, DBN1, DDX39A, DDX3X, DDX41, DDX5, DDX50, DES, DHX9, DLGAP4, DNAJA1, DNTTIP1, DOK6, DSG1, DYNC1H1, EDC4, EEF1A1, EEF1A2, EFTUD2, EIF2A, ELP1,
EPB41L5, EPS15L1, ESR1, ESR2, EXOSC10, EXOSC4, FAM120A, FIP1L1, FKBP4, FKBP5, FLG, FLII, FLNA, FLNB, FLNC, FMR1, FTSJ3, FXR2, GAPDH, GCC2, GFAP, GIGYF1, GNB3, GNL2, GNL3,
GOLGA3, GOLGA4, GSN, GSPT1, GTF2A1, GTF2I, GTF3C1, GTF3C2, GTF3C3, GTF3C4, GTF3C5, GTPBP4, H1-0, H1-2, H1-3, H1-6, H2AC13, H2AC7, H2AX, H2BC12L, H2BC5, H2BC7, H3-4, H4C6, HADHA,
HCFC1, HCFC2, HEATR4, HIF1A, HMGCS2, HNRNPA2B1, HNRNPC, HNRNPCL1, HNRNPH2, HNRNPU, HNRNPUL2, HP1BP3, HPCAL1, HR, HRNR, HSP90AA1, HSP90AB1, HSPA1B, HSPA5, HSPA6, HSPA8, HSPB1, HSPD1, HTATSF1, HTR7,
IKBKG, IL25, IQGAP1, KANK2, KATNAL2, KHDRBS1, KMT5C, KRI1, KRT17, KRT18, KRT5, KRT8, LACTB, LAD1, LAMB1, LARP1, LAS1L, LIMA1, LMNA, LONP1, LRRC1, LRRC59, LYAR, LYZ, MAP3K1,
MAP3K3, MAPK7, MATR3, MCM7, MED1, MED12, MED13, MED14, MED16, MED17, MED23, MED24, MED27, MED30, MED4, MEF2C, MFAP4, MIDEAS, MKI67, MLLT1, MRPL44, MRPL45, MRPS15, MRPS17, MRPS2,
MRPS21, MRPS22, MRPS27, MRPS31, MRPS35, MRPS5, MRPS6, MRPS9, MTA2, MYBBP1A, MYH1, MYH10, MYH11, MYH13, MYH14, MYH2, MYH3, MYH4, MYH6, MYH7, MYH7B, MYH8, MYH9, MYL12A, MYL3,
MYL6, MYO1C, MYO1D, MYO3A, MYO3B, NAT10, NBPF8, NCBP1, NCOA3, NCOR1, NDUFS1, NEBL, NEFH, NKRF, NOLC1, NOP56, NPM1, NRIP1, NUDC, NUDCD3, NUP205, OFD1, PABPC1L, PABPC3, PABPC5,
PBRM1, PCK1, PELP1, PES1, PFKP, PIK3R4, PIP, PKP3, PLA2G7, PLCE1, POLR1E, POLR2E, POM121, POTEKP, PPP1CA, PPP2R1A, PPP5C, PPRC1, PRDX3, PRDX4, PREPL, PRKDC, PRKRA, PROSER2, PRPF31,
PRPF8, PRPH, PRR14L, PRRC2C, PSMD1, PSMD12, PTCD3, PTGES3, PTPN23, PURA, PURB, PWP1, RACK1, RALY, RBM10, RBM14, RBM25, RBM28, RBM43, RBM47, RBMXL2, RFC1, RFC2, RFC4, RIMS2,
RMDN3, ROCK1, ROCK2, RPAP3, RPF2, RPL10A, RPL11, RPL12, RPL13AP3, RPL17, RPL18A, RPL23, RPL23A, RPL27A, RPL29, RPL30, RPL32, RPL36, RPL36AL, RPL3L, RPL7, RPL7A, RPLP0, RPLP0P6, RPLP1,
RPS11, RPS13, RPS15A, RPS16, RPS17, RPS18, RPS20, RPS24, RPS25, RPS26, RPS27L, RPS3, RPS3A, RPS4X, RPS4Y1, RPS5, RPS6, RPS7, RPS9, RRBP1, RRP1, RRP12, RRP1B, RTCB, S100A2,
SACK1H, SCN1A, SCRIB, SEMG2, SENP3, SERBP1, SERPINH1, SF1, SF3A1, SF3B3, SFN, SFPQ, SHROOM3, SIN3A, SIPA1L2, SLC25A3, SLC25A5, SLC7A6, SMARCA5, SMARCC2, SMC1A, SMN2, SMTN, SMURF2, SND1,
SNRNP200, SPG7, SPOUT1, SPRR1B, SPTA1, SPTAN1, SPTBN2, SRRM2, SRSF2, SRSF5, SSB, SSR1, STAU1, STK31, STUB1, SUGT1, SUMO2, SUPT16H, SURF6, SYNGAP1, TAB1, TAB2, TAF15, TCOF1, TEX10,
TFIP11, TGIF2LY, THOC6, TNFRSF1B, TNKS, TOGARAM1, TOMM34, TPM1, TRAF2, TRIM24, TSC2, TTC21B, TTC4, TTC9C, TTN, TUBA1A, TUBA1B, TUBA1C, TUBA4A, TUBA8, TUBB, TUBB1, TUBB2A, TUBB3, TUBB4B,
TUBB6, TUFM, TUT1, TWF1, UBA52, UBN1, UBR3, UNC45A, URI1, USP19, USP42, UTP14A, VASP, VIM, VMAC, VPS41, WBP4, WDR18, WDR62, WNK4, XRCC5, XRCC6, YWHAB, YWHAE, YWHAG,
YWHAH, YWHAQ, YWHAZ, ZC3H18, ZC3HAV1, ZFP91, ZFR, ZNF512B, ZNF638, ZNHIT3, ZSWIM9
